# roxadustat

Organism: Homo sapiens
Source: DrugCentral

Targets (4):
- EGLN2 (egl-9 family hypoxia inducible factor 2): inhibitor; mechanism of action; pIC50 5.24; enzyme
- EGLN3 (egl-9 family hypoxia inducible factor 3): inhibitor; mechanism of action; pIC50 5.18; enzyme
- EGLN1 (egl-9 family hypoxia inducible factor 1): inhibitor; mechanism of action; pIC50 4.54; enzyme
- FTO (FTO alpha-ketoglutarate dependent dioxygenase): pIC50 5.01; unclassified
